Organism: Xenopus tropicalis
Source: Alliance of Genome Resources disease annotations
Evidence codes: IEA electronic annotation

Associated genes (2):
- krt15 (keratin 15, gene 1): implicated via orthology, IEA based on KRT13 (Hsa)
- krt15.2 (keratin 15, type I gene 2): implicated via orthology, IEA based on KRT13 (Hsa)

Disease: white sponge nevus 2
A white sponge nevus that has material basis in heterozygous mutation in the KRT13 gene on chromosome 17q21.
Identifier: DOID:0081288
Synonyms: KRT13-related condition; WSN2
Parent terms: is a white sponge nevus; is a autosomal dominant disease
